Organism: Homo sapiens
Source: DGIdb

Targets (11):
- ADRA1A (adrenoceptor alpha 1A): inhibitor; GuideToPharmacology
- ADRA1B (adrenoceptor alpha 1B): inhibitor; GuideToPharmacology
- ADRA1D (adrenoceptor alpha 1D): inhibitor; GuideToPharmacology
- CYP2D6 (cytochrome P450 family 2 subfamily D member 6 (gene/pseudogene)): DTC
- DRD1 (dopamine receptor D1): DTC
- HRH1 (histamine receptor H1): inhibitor; ChEMBL, GuideToPharmacology, TEND, TTD, TdgClinicalTrial
- HTR2A (5-hydroxytryptamine receptor 2A): TEND, TdgClinicalTrial
- HTR6 (5-hydroxytryptamine receptor 6): inhibitor; GuideToPharmacology
- HTR7 (5-hydroxytryptamine receptor 7): inhibitor; GuideToPharmacology
- KCNH2 (potassium voltage-gated channel subfamily H member 2): DTC
- PRL (prolactin): NCI

Compound: CYPROHEPTADINE HYDROCHLORIDE
